# ABaraaaapp

Organism: Caenorhabditis elegans
Source: Alliance of Genome Resources curated wild-type expression

embryonic cell

Genes expressed here (2):
- egl-18 (Putative transcription factor egl-18): (Nematoda Life Stage, in situ reporter) PMID:11532911
- elt-6 (Transcription factor elt-6): (Nematoda Life Stage, in situ reporter) PMID:11532911

Identifier: WBbt:0006111
Parent terms: is a apoptotic cell; is a embryonic cell
